# ZNF385D (zinc finger protein 385D)

Organism: Homo sapiens
Source: ChEA3 tissue library, hematopoietic
Content: genes co-expressed with the factor in samples of this tissue

Co-expressed genes (300):
RP11-747H12.3, RP5-1115A15.2, OR51H2P, RP11-440D17.5, PGAM1P1, FRG2IP, RBMY2EP, SEMA3E, RP1-8B22.2, TRIM51CP, RP11-228G3.1, RNF138P2, PNLIPRP3, RP11-154D9.1, KRTAP23-1, OR5AC1, RP1-172I22.1, LRRC30, OR1P1, RP11-521P1.1, OR4A19P, ACE3P, OR5H3P, CTD-2007F2.1, SLC20A1P2,
CTD-2151A2.2, RP11-417J1.3, RP11-84O12.3, OR5B12, OR10H4, RP11-460B17.1, KRTAP11-1, ANP32BP2, GALNS, OR5AZ1P, CTD-2515C13.1, SYT14, FAM151A, OR2E1P, OR8B4, RP11-96J15.1, KNG1, LY6D, KRTAP24-1, FBXO15, CTD-2183H9.7, OR4A8, RP11-541M12.3, RBMY2NP, SYTL2,
C4BPA, RP11-19P22.2, AC011999.1, IRAK2, PRSS3P5, SDHCP1, SPINK14, PNLIPRP1, RP13-644M16.3, CHST12, SPTLC3, RP11-160N1.11, RP3-419C19.3, RP5-1055C14.6, PRAMEF5, MYOD1, TBX6, OR51B8P, OR56A5, OR10Q1, RP11-509P12.1, TMEM266, YPEL5P1, RP11-744K17.3, SLC27A5,
RP11-206P5.2, RP11-221H10.1, RP11-864N7.1, H3-4, RP11-573C10.1, OFD1P10Y, CTD-2522B17.8, HSD17B1, CCDC90B, SCN3A, TRIM60P13, KRTAP12-1, STOML1, CCDC30, RP5-1099C19.2, CCDC141, RP11-56P9.11, PHKG1P2, LL22NC03-102D1.16, RP11-580J4.1, RP11-536C10.3, HYAL4, IGHVII-30-43, EFCAB3, TMEM232,
FAM228B, FOXP1, APBA1, ARHGAP42P3, ABCG8, HNRNPRP2, BICRA, GAPDHP55, ADAMTS4, CTD-2049O17.1, INTU, RP11-111M22.2, RP11-618M23.1, ZNF69, IHO1, SLFN12L, HSPA8P13, RP11-177B4.1, ABCA9, MEIOC, MTCYBP7, STRA8, POM121L3P, AC134915.1, ENDOV,
OR51S1, ZFAT, RP3-340B19.5, OR4Q1P, GLRA3, RARRES2P6, MTND1P35, KRT8P6, OSTN, MAST1, C2orf81, IL21, SPATA3, CTB-159G17.3, TPH2, SUPT4H1P2, RP11-87O11.1, MYORG, FRG2JP, COL9A1, RP11-570L14.1, XXBAC-B476C20.11, IGHVII-43-1D, FGF13, LTO1,
APLP1, RP13-147D17.1, RP11-606M12.1, SPATA31E1, OTOA, CSPG4P12, HHAT, NOS1, PCDHB1, RP11-551L14.4, MTRFR, GADL1, KPNA7, CDKL5, ZNF519, HNRNPKP5, HMGN1P6, HNRNPDLP4, RP11-336A10.7, SYT13, MTCYBP28, COX6CP5, CTBP2P1, AC009091.1, ADAMTSL3,
BRI3, CH507-254M2.4, AMN1, STAP2, CTXN2, ZNF471, CTD-2026G22.1, MPLKIP, RPAP2, RPS6KL1, CTC-457E21.10, ZNF383, ASB15, EIF1P2, OR4K5, CH17-78J1.1, AC008072.1, ZNF554, MRPS5, RP11-374M1.9, SLC29A4P1, MALL, SLC35E3, BRD7P6, ZNF70,
C4orf36, H2BC26, FAM8A4P, CHAF1B, ASCL5, C15orf40, OACYLP, CAMK1, GNAL, USP9YP30, KCNH6, RP11-536C10.2, FTHL18P, RP3-437C15.2, MIPOL1, TRBV21OR9-2, PDZRN3, TRIM73, KIAA2012, COPS7B, MTND4P21, PCSK1, FTH1P27, APOL5, CTD-2309H9.4,
RP11-28O3.1, NKAP, RP11-498E11.2, MGAT4C, CHCHD2P5, OR6C70, OR10G2, RP11-368J21.3, GPR157, SULT1C4, TRHDE, UGT1A5, AC010731.4, CTB-186H2.2, MTND4P11, RP11-386G11.11, OR4K14, IFT22, FAM9A, SLC6A13, PRAMEF15, FRK, SSTR2, NOX4, ZNF670-ZNF695,
TEX9, AOPEP, TMEM116, G6PC2, RP11-359H3.4, SAG, NR1I3, OR4C1P, RP11-481N16.1, FBXL18, GALNTL5, RP11-365F18.3, TSPAN10, MTCO2P25, CCT4P1, LINC02210, CTD-2535P7.1, TOMM22P1, ZBTB8B, CYP2C18, COX5BP2, TNFRSF19, LIMS3, CTD-2266L18.1, HLA-P,
ACSM2B, KBTBD12, DMRT3, CACNG8, SLC22A25, TMEM97P1, RPL17P11, INSL6, HAMP, KRT8P38, DSG3, WDPCP, MRPS18BP1, CYP3A5, CIMAP1A, FOXK1, RP1-66C13.4, POTEH, RP11-641C17.4, RDH16, RPL23AP40, GFAP, TMEM74, SERTM1, KRT8P23
